GOBP_SPERM_AXONEME_ASSEMBLY
Mus musculus, MSigDB 2026.2.Mm, GO biological process

sperm axoneme assembly

Exact source: GO:0007288

Members (37):
Ttll5 Cfap157 Neurl1a Cfap20 Pla2g3 Ift88 Meig1 Zmynd12 Iqcg Cfap47 Cfap44 Spag16 Dnah3 Tpgs1 Cfap69 Ccdc146 Tbc1d21 Mns1 Bbs2 Cep131 Cfap97d1 Cfap65 Pdcl2 Fsip2 Armc2
Dnah12 Spef2 Bbof1 Cfap43 Dnah1 Ttc12 Cfap206 Ttll1 Drc7 Cfap58 Ube2b Spag6l
